# CELASTROL

Organism: Homo sapiens
Source: Probes & Drugs

Targets (6):
- HSP90AA1 (heat shock protein 90 alpha family class A member 1): biochemical pActivity 5.85
- PAX8 (paired box 8): cellular pActivity 5.62
- PF3D7_1443900: biochemical pActivity 5.83
- PTPN1 (protein tyrosine phosphatase non-receptor type 1): biochemical pActivity 5.0
- REP: biochemical pActivity 5.18
- TLR9 (toll like receptor 9): cellular pActivity 5.52
